Catecholamine Biosynthesis
Mus musculus, SMPDB, Enrichment Map gene sets

Identifier: SMP0000012
Note: members projected from human orthologs

Genes (3):
Ddc Pnmt Th
